Organism: Macaca mulatta
Source: Gene Ontology annotations
Aspect: biological process
Evidence codes: IEA electronic annotation

Genes annotated directly: involved in, IEA (6):
TIA1 DDX1 PAK1 DDX3X DCP1A DHX9

GO term: protein localization to cytoplasmic stress granule
A process in which a protein is transported to, or maintained in, a location within a cytoplasmic stress granule.
Identifier: GO:1903608
Synonyms: protein localisation in cytoplasmic stress granule; protein localisation to cytoplasmic stress granule; protein localization in cytoplasmic stress granule
Parent terms: is a protein localization to organelle
